# 17234707-Table2

Organism: Homo sapiens
Source: Harmonizome dataset GeneSigDB Published Gene Signatures
Set type: PubMedID
Association: gene-PubMedID associations by PubMedID of publication reporting gene signature
Measurement: association by data aggregation

Genes (13):
FOSL2, F2RL1, TCERG1, HELZ, PRSS1, RTN4, TMF1, XRCC5, TM4SF1, AKR1C2, CYP2E1, FGF18, NCOA7

Study: PMID:17234707
Link: http://genesigdb.org/genesigdb/signaturedetail.jsp?signatureId=17234707-Table2
